# positive regulation of cell cycle

Organism: Danio rerio
Source: Gene Ontology annotations
Aspect: biological process
Evidence codes: IMP mutant phenotype; ISS sequence or structural similarity

Any process that activates or increases the rate or extent of progression through the cell cycle.

Genes annotated directly (2):
- tp53 (tumor protein p53): acts upstream of or within, IMP PMID:20075382
- zgc:162255 (zgc:162255): involved in, ISS

Further genes annotated to more specific terms (33):
tgfa, cdc25b, cdc25d, rrm1, aurkb, dbf4b, cspp1b, ccnd1, e2f8, e2f7, rcc2, plk4, btc, cspp1a, sass6, sack1d, fbxo5, ndc80, cep120, ppp1r35, anapc7, cdc14ab, kat2b, mdm2, pagr1,
rock2b, ccne1, anapc5, stil, irag2, epgn, cdc14b, rock2a

Identifier: GO:0045787
Synonyms: positive regulation of cell cycle progression; positive regulation of progression through cell cycle; up regulation of progression through cell cycle; up-regulation of progression through cell cycle; upregulation of progression through cell cycle
Parent terms: is a positive regulation of cellular process; is a regulation of cell cycle
Regulates: positively regulates cell cycle
Child terms with annotated genes: positive regulation of mitotic cell cycle (10); positive regulation of meiotic cell cycle (2); positive regulation of cell cycle process (32)
